Organism: Homo sapiens
Source: Probes & Drugs

Targets (4):
- NPC1 (NPC intracellular cholesterol transporter 1): biochemical pActivity 6.48
- L3MBTL1 (L3MBTL histone methyl-lysine binding protein 1): biochemical pActivity 5.3
- RAB9A (RAB9A, member RAS oncogene family): biochemical pActivity 7.1
- TGR: biochemical pActivity 4.5

Compound: PD148372
